PASK (PAS domain containing serine/threonine kinase)
Homo sapiens, KEA3, PhosD.All library

Content: substrates predicted by PhosD

Predicted substrates (17):
AURKA, CDK2, EEF1A1, EGFR, GRK5, GSK3B, KCNH2, LRRK2, MAP3K14, MAPK14, MET, NLK, PASK, PKN2, PRKCD, RAF1, STK16
